Gene set: glycogen storage disease
Species: Homo sapiens
Database: Enrichr library OMIM Expanded
Set type: genes associated with a disease
Resource: http://www.omim.org/downloads

Genes (90):
- JAK2 (Janus kinase 2)
- BUB1 (BUB1 mitotic checkpoint serine/threonine kinase)
- CREB1 (cAMP responsive element binding protein 1)
- STAT3 (signal transducer and activator of transcription 3)
- HNF1A (HNF1 homeobox A)
- CREBBP (CREB binding lysine acetyltransferase)
- KPNA2 (karyopherin subunit alpha 2)
- PPARA (peroxisome proliferator activated receptor alpha)
- LAMP2 (lysosome associated membrane protein 2)
- RELA (RELA proto-oncogene, NF-kB subunit)
- VIPR1 (vasoactive intestinal peptide receptor 1)
- CAV1 (caveolin 1)
- CSNK2A1 (casein kinase 2 alpha 1)
- PTGIR (prostaglandin I2 receptor)
- GYS1 (glycogen synthase 1)
- ARNT (aryl hydrocarbon receptor nuclear translocator)
- RGS18 (regulator of G protein signaling 18)
- SLC17A3 (solute carrier family 17 member 3)
- APC (APC regulator of Wnt signaling pathway)
- AIP (AHR interacting HSP90 co-chaperone)
- CEBPA (CCAAT enhancer binding protein alpha)
- GYS2 (glycogen synthase 2)
- THRA (thyroid hormone receptor alpha)
- CGA (glycoprotein hormones, alpha polypeptide)
- PHKG2 (phosphorylase kinase catalytic subunit gamma 2)
- G6PC1 (glucose-6-phosphatase catalytic subunit 1)
- EP300 (EP300 lysine acetyltransferase)
- NHERF1 (NHERF family PDZ scaffold protein 1)
- ADRB2 (adrenoceptor beta 2)
- CTBP1 (C-terminal binding protein 1)
- PRKAG2 (protein kinase AMP-activated non-catalytic subunit gamma 2)
- PTPRK (protein tyrosine phosphatase receptor type K)
- HNF4A (hepatocyte nuclear factor 4 alpha)
- AKAP13 (A-kinase anchoring protein 13)
- FOS (Fos proto-oncogene, AP-1 transcription factor subunit)
- NR2F1 (nuclear receptor subfamily 2 group F member 1)
- FUS (FUS DNA/RNA binding protein)
- PPP2CA (protein phosphatase 2 catalytic subunit alpha)
- NFKB1 (nuclear factor kappa B subunit 1)
- GTF2B (general transcription factor IIB)
- ADCY5 (adenylate cyclase 5)
- POU2F1 (POU class 2 homeobox 1)
- LHCGR (luteinizing hormone/choriogonadotropin receptor)
- TSHB (thyroid stimulating hormone subunit beta)
- PIK3R1 (phosphoinositide-3-kinase regulatory subunit 1)
- GBE1 (1,4-alpha-glucan branching enzyme 1)
- TSHR (thyroid stimulating hormone receptor)
- DRD1 (dopamine receptor D1)
- CAV3 (caveolin 3)
- AXIN2 (axin 2)
- PLAG1 (PLAG1 zinc finger)
- EGFR (epidermal growth factor receptor)
- CTNNB1 (catenin beta 1)
- LHB (luteinizing hormone subunit beta)
- DRD2 (dopamine receptor D2)
- GNAQ (G protein subunit alpha q)
- HSP90AA1 (heat shock protein 90 alpha family class A member 1)
- PFKM (phosphofructokinase, muscle)
- ADCY2 (adenylate cyclase 2)
- NCOR2 (nuclear receptor corepressor 2)
- IQGAP1 (IQ motif containing GTPase activating protein 1)
- PTPN13 (protein tyrosine phosphatase non-receptor type 13)
- CDK1 (cyclin dependent kinase 1)
- GIPC1 (GIPC PDZ domain containing family member 1)
- SLC37A4 (solute carrier family 37 member 4)
- ADORA2A (adenosine A2a receptor)
- JAK1 (Janus kinase 1)
- GAA (alpha glucosidase)
- PTPRU (protein tyrosine phosphatase receptor type U)
- MEN1 (menin 1)
- GNAS (GNAS complex locus)
- HMGA2 (high mobility group AT-hook 2)
- CXCR2 (C-X-C motif chemokine receptor 2)
- OPRD1 (opioid receptor delta 1)
- AHR (aryl hydrocarbon receptor)
- ADCY1 (adenylate cyclase 1)
- PRKACA (protein kinase cAMP-activated catalytic subunit alpha)
- PTK2 (protein tyrosine kinase 2)
- HDAC2 (histone deacetylase 2)
- CSNK2A2 (casein kinase 2 alpha 2)
- TFAP2A (transcription factor AP-2 alpha)
- HNF1B (HNF1 homeobox B)
- SMAD1 (SMAD family member 1)
- PYGL (glycogen phosphorylase L)
- CCND1 (cyclin D1)
- CRHR1 (corticotropin releasing hormone receptor 1)
- ARHGEF4 (Rho guanine nucleotide exchange factor 4)
- CDX2 (caudal type homeobox 2)
- GNAI2 (G protein subunit alpha i2)
- IGF1R (insulin like growth factor 1 receptor)
